# second-messenger-mediated signaling (GO:0019932)

Organism: Homo sapiens
Source: miEAA, GO Annotations indirect mature

microRNAs (118):
hsa-let-7e-5p hsa-miR-103a-3p hsa-miR-106a-5p hsa-miR-107 hsa-miR-1178-3p hsa-miR-1247-3p hsa-miR-125a-5p hsa-miR-125b-5p hsa-miR-1273h-5p hsa-miR-1279 hsa-miR-149-3p hsa-miR-153-5p hsa-miR-16-5p hsa-miR-17-5p hsa-miR-1825 hsa-miR-185-3p hsa-miR-186-3p hsa-miR-188-5p hsa-miR-197-3p hsa-miR-20a-5p hsa-miR-216a-5p hsa-miR-218-2-3p hsa-miR-222-3p hsa-miR-224-3p hsa-miR-30b-3p
hsa-miR-30c-1-3p hsa-miR-30c-2-3p hsa-miR-3133 hsa-miR-3138 hsa-miR-3152-3p hsa-miR-335-3p hsa-miR-33a-3p hsa-miR-340-3p hsa-miR-345-3p hsa-miR-3646 hsa-miR-3675-5p hsa-miR-3689a-3p hsa-miR-3689b-3p hsa-miR-3689c hsa-miR-3689d hsa-miR-4283 hsa-miR-4305 hsa-miR-4319 hsa-miR-4425 hsa-miR-4489 hsa-miR-4517 hsa-miR-4520-3p hsa-miR-4524a-3p hsa-miR-4656 hsa-miR-4661-3p
hsa-miR-4670-3p hsa-miR-4694-3p hsa-miR-4728-5p hsa-miR-4732-3p hsa-miR-4735-5p hsa-miR-4766-3p hsa-miR-4775 hsa-miR-4777-5p hsa-miR-5007-3p hsa-miR-505-5p hsa-miR-513c-5p hsa-miR-514b-5p hsa-miR-5186 hsa-miR-518d-5p hsa-miR-518e-5p hsa-miR-518f-5p hsa-miR-5190 hsa-miR-519a-5p hsa-miR-519b-5p hsa-miR-519c-5p hsa-miR-520c-5p hsa-miR-522-3p hsa-miR-522-5p hsa-miR-523-5p hsa-miR-526a-5p
hsa-miR-545-3p hsa-miR-548as-3p hsa-miR-548av-3p hsa-miR-548c-3p hsa-miR-548g-3p hsa-miR-548u hsa-miR-553 hsa-miR-5583-3p hsa-miR-5584-5p hsa-miR-584-5p hsa-miR-590-3p hsa-miR-6079 hsa-miR-6134 hsa-miR-630 hsa-miR-670-5p hsa-miR-671-5p hsa-miR-6750-5p hsa-miR-6779-5p hsa-miR-6780a-5p hsa-miR-6785-5p hsa-miR-6788-5p hsa-miR-6799-5p hsa-miR-6822-5p hsa-miR-6828-5p hsa-miR-6851-5p
hsa-miR-6866-3p hsa-miR-6869-5p hsa-miR-6883-5p hsa-miR-7106-5p hsa-miR-7161-5p hsa-miR-758-5p hsa-miR-7705 hsa-miR-7973 hsa-miR-8071 hsa-miR-8081 hsa-miR-8087 hsa-miR-887-5p hsa-miR-889-3p hsa-miR-92a-1-5p hsa-miR-92a-3p hsa-miR-941 hsa-miR-9500 hsa-miR-96-3p
